Relations of Homo sapiens NXPH4 in MSigDB transcription factor motif sets, through Pathway Commons

NXPH4 has its expression controlled by CUX1; ESR1; ESRRA; GATA1; GTF3A; HIF1A; HMGA1; HNF4A; IL10; KAT2B; MAF; MAZ; MEIS1; POU3F1; REL; RELA; REPIN1; RXRB; SF1; SMAD1; SMAD3; SP1; STAT1; TAL1; TCF3.
NXPH4 has its expression controlled by TCF4; TFAP2A; TFAP2C; TGIF1; TP53 [PMID 19363521]; UBP1; ZBTB14; ZBTB18; ZEB1.